Organism: Homo sapiens
Source: Harmonizome dataset GeneRIF Biological Term Annotations
Set type: biological term
Association: gene-biological term associations from literature-supported statements describing functions of genes
Measurement: association by literature curation

Genes (175):
ABCA1, ABCA3, ABCB1, ABCG5, ABCG8, ACE, ACLY, ADIPOQ, ADORA2A, AGPS, AGT, AKAP13, AKT1, ALOX15, ANXA6, APOA1, APOA5, APOB, APOC2, APOC3, APOD, APOE, APP, ATP2A1, AZGP1,
BAK1, BAX, BID, BIRC5, BPIFA1, CALM1, CCL2, CD14, CD1A, CD1B, CD1C, CD1D, CD36, CD40, CD59, CD63, CETP, CKMT1A, CPT2, CRP, CS, CXCL16, CXCR6, CYGB, DKK1,
DMD, EGFR, ERBB2, F3, F8, FABP2, FABP4, FADS1, FADS2, FAR1, FAR2, FASN, FFAR1, FFAR4, FLG, GC, GHRL, GM2A, GM2AP1, GOLPH3, GPX4, GSN, HBA1, HIP1, HIP1R,
HLA-DRB1, HPGD, HSPA5, HTR1A, IAPP, ICAM1, IL12B, IL1B, IL4, IL6, ING2, INSIG2, ITGAX, ITGB2, KCNA1, KCNK4, KLF15, LALBA, LDLR, LEP, LIPC, LIPG, LOC642355, LPL, MAP2K2,
MAPT, MC1R, MC5R, MCOLN1, MGLL, MIR122, MIR370, MIR663A, MTHFR, MTTP, MX1, MYO1E, NAMPT, NOX1, NOXO1, NPPB, NR1H2, NR1H3, NR2C2, PAPPA, PDK4, PEX11B, PEX3, PHLDA3, PIN1,
PLA2G7, PLIN1, PLIN2, PLN, PLPP2, PLTP, PMP2, PNLIPRP2, PNPLA3, PNPLA6, PON1, PPARA, PPARG, PPP1R3B, PSAP, PTEN, PTH, PTPN11, REM1, RETN, RPS6KA3, SAA1, SARM1, SCAP, SCARB1,
SCD, SCP2, SELL, SERPING1, SFTPD, SHBG, SLC22A5, SLC27A1, SLC9A1, SNCA, SPTA1, SREBF1, SREBF2, STAR, TCF7L2, TLR4, TLR6, TNF, TP53, TP73, TRPV1, TXN, UCP2, VCAM1, VLDLR

Set: lipids
